Organism: Homo sapiens
Source: Harmonizome dataset TargetScan Predicted Conserved microRNA Targets
Set type: microRNA
Association: target gene-microRNA associations predicted using conserved miRNA seed sequences
Measurement: association by computational motif search

Genes (107):
ZNRF3 BRINP3 CATSPER2 H1-4 GPSM1 TENM3 GADD45B NLK SYNJ2BP HECW2 CCR10 COL1A1 SCN9A ETF1 BACE1 EPB41L1 NAP1L2 STXBP5L KAT6A NUBPL OTUD4 NOL4L ZFHX4 TM2D2 TNKS
ZNF423 CREBL2 SLC6A8 KCNJ13 CDIN1 LSM12 DSEL PEBP1 NOVA1 ERC1 MKRN2 PPP1R11 CHTF8 ZNF518A PRRG1 LZTS2 CYRIA SF3B1 KHDRBS2 PDE1B GLTP AP2M1 CBX1 H3C2 RAB1A
FREM2 RFFL CTIF H2BC1 PNOC MTF1 CAMK2N2 ASB11 HYDIN LEPR FNDC5 UNC5C CEMIP2 ILF3 SRSF6 AZI2 DENND5B RAD18 REPS2 KLK13 FLRT2 GRIA4 TOX4 PEG3 UBFD1
SMG6 NCS1 CPSF2 RIMS3 GGCX CHST11 NRARP RASAL2 EFR3B CADPS2 TRMT9B IRAG1 DLGAP3 TPM3 PPP1R17 SLC11A1 RNF44 PXMP4 RNF8 NSL1 RUNX2 JMY DCC COX15 GATC
SLC6A17 ATXN7L1 TNRC6C TMEM135 SH3PXD2A PTPRT SPATS2L

Set: hsa-miR-4507
Link: http://www.targetscan.org/cgi-bin/targetscan/vert_70/targetscan.cgi?mirg=hsa-miR-4507
